Organism: Homo sapiens
Source: Harmonizome dataset HMDB Metabolites of Enzymes
Set type: metabolite
Association: protein-metabolite associations by manual literature curation
Measurement: association by literature curation

Genes (34):
MOGAT1, MTTP, DGAT2, CD36, PNLIPRP1, LIPC, CES1, MOGAT3, LIPF, APOA5, CPT1B, SLC27A1, APOB, MOGAT2, LIPA, CPT1A, LIPE, APOA1, APOA4, PLB1, CETP, CEL, MGLL, CPT2, PNLIPRP2,
APOE, LIPG, P4HB, PNLIP, APOC3, PNPLA4, PNPLA3, DGAT1, LPL

Gene list: TG(16:0/20:3n6/22:4(7Z,10Z,13Z,16Z))
Link: http://www.hmdb.ca/metabolites/HMDB44352
